Organism: Mus musculus
Source: Alliance of Genome Resources curated wild-type expression
Aspect: anatomical structure
Further genes annotated only to more specific terms: 534

Genes expressed here (254):
- 4921524J17Rik: (TS20, RNA in situ) PMID:20436479; (TS24, RNA in situ) PMID:20436479; 1 more
- 6430548M08Rik: (TS24, RNA in situ) PMID:20436479; (TS20, RNA in situ) PMID:20436479; 1 more
- Acvr1: (TS20, RNA in situ) PMID:20436479; (TS24, RNA in situ) PMID:20436479; 1 more
- Adamts2: (TS20, RNA in situ) PMID:20436479; (TS22, RNA in situ) PMID:20436479; 1 more
- Adcyap1: (TS22, RNA in situ) PMID:20436479; (TS24, RNA in situ) PMID:20436479; 1 more
- Adgrv1: (TS22, RNA in situ) PMID:20436479; (TS24, RNA in situ) PMID:20436479
- Apex1: (TS21, RNA in situ) PMID:7656403
- Arx: (TS24, RNA in situ) PMID:20436479; (TS22, RNA in situ) PMID:20436479; 1 more
- Aspm: (TS22, RNA in situ) PMID:12355089; (TS24, RNA in situ) PMID:12355089
- Avp: (TS20, RNA in situ) PMID:20436479; (TS22, RNA in situ) PMID:20436479; 1 more
- Axin1: (TS22, RNA in situ) PMID:20436479; (TS24, RNA in situ) PMID:20436479; 1 more
- Barhl2: (TS19, RNA in situ) PMID:27887593; (TS20, RNA in situ) PMID:21192082
- Bcor: (TS24, RNA in situ) PMID:20436479; (TS22, RNA in situ) PMID:20436479; 1 more
- Bhlhb9: (TS22, RNA in situ) PMID:20436479; (TS24, RNA in situ) PMID:20436479; 1 more
- Bmp4: (TS22, RNA in situ) PMID:20436479; (TS20, RNA in situ) PMID:20436479; 1 more
- Bmper: (TS20, RNA in situ) PMID:20436479; (TS22, RNA in situ) PMID:20436479; 1 more
- Camk1d: (TS23, RNA in situ) PMID:17056143; (TS21, RNA in situ) PMID:17056143
- Capn7 (calpain 7): (TS20, RNA in situ) PMID:20436479; (TS24, RNA in situ) PMID:20436479; 1 more
- Ccnd1: (TS24, RNA in situ) PMID:20436479; (TS20, RNA in situ) PMID:20436479; 1 more
- Ccnd2: (TS22, RNA in situ) PMID:20436479; (TS20, RNA in situ) PMID:20436479; 1 more
- Cdh6: (TS20, RNA in situ) PMID:9126293
- Cdkn1c (cyclin dependent kinase inhibitor 1C): (TS20, RNA in situ) PMID:21192082
- Celsr3: (TS22, RNA in situ) PMID:16487141; (TS25, RNA in situ) PMID:16487141
- Cemip2: (TS22, RNA in situ) PMID:20436479; (TS24, RNA in situ) PMID:20436479; 1 more
- Cep164: (TS28, knock-in reporter) PMID:31990917
- Ckap2l: (TS21, RNA in situ) PMID:24260314
- Cntfr (ciliary neurotrophic factor receptor): (TS24, RNA in situ) PMID:20436479; (TS22, RNA in situ) PMID:20436479; 1 more
- Col22a1: (TS22, RNA in situ) PMID:20436479; (TS20, RNA in situ) PMID:20436479; 1 more
- Col2a1: (TS21, RNA in situ) PMID:1879363; (TS24, RNA in situ) PMID:8405667
- Cpne5: (TS26, immunohistochemistry) PMID:18614158
- Crym: (TS22, RNA in situ) PMID:20436479; (TS24, RNA in situ) PMID:20436479; 1 more
- Csf1r: (TS20, RNA in situ) PMID:10381505
- Ctnnb1: (TS24, RNA in situ) PMID:20436479; (TS22, RNA in situ) PMID:20436479; 1 more
- Dbx1: (TS20, RNA in situ) PMID:20436479; (TS22, RNA in situ) PMID:20436479; 1 more
- Dclk1: (TS18, immunohistochemistry) PMID:17313568
- Dcx: (TS20, RNA in situ) PMID:20436479; (TS22, RNA in situ) PMID:20436479; 1 more
- Ddc: (TS20, RNA in situ) PMID:21192082
- Dkk3: (TS24, RNA in situ) PMID:20436479; (TS20, RNA in situ) PMID:20436479; 2 more
- Dlk1 (delta like non-canonical Notch ligand 1): (TS20, RNA in situ) PMID:20436479; (TS22, RNA in situ) PMID:20436479; 1 more
- Dlx1: (TS22, RNA in situ) PMID:20436479; (TS24, RNA in situ) PMID:20436479; 1 more
- Dlx2: (TS17, RNA in situ) PMID:8812055; (TS20, RNA in situ) PMID:8812055; 3 more
- Dlx5 (distal-less homeobox 5): (TS22, RNA in situ) PMID:20436479; (TS24, RNA in situ) PMID:20436479; 1 more
- Dlx6os1: (TS24, RNA in situ) PMID:20436479; (TS22, RNA in situ) PMID:20436479; 1 more
- Dmbx1: (TS22, RNA in situ) PMID:20436479; (TS24, RNA in situ) PMID:20436479; 1 more
- Drd2: (TS20, RNA in situ) PMID:21192082
- Dscc1: (TS23, RNA in situ) PMID:21267068
- Dusp4: (TS22, RNA in situ) PMID:20436479; (TS24, RNA in situ) PMID:20436479; 1 more
- Dvl1: (TS25, RNA in situ) PMID:16487141
- Dvl2: (TS25, RNA in situ) PMID:16487141
- Dvl3: (TS25, RNA in situ) PMID:16487141
- Ebf3: (TS22, RNA in situ) PMID:20436479; (TS24, RNA in situ) PMID:20436479; 1 more
- Efnb1: (TS24, RNA in situ) PMID:20436479; (TS20, RNA in situ) PMID:20436479; 1 more
- Emilin3: (TS19, RNA in situ) PMID:22334695; (TS20, RNA in situ) PMID:22334695
- Emx2: (TS20, RNA in situ) PMID:20436479; (TS22, RNA in situ) PMID:20436479; 1 more
- Epdr1: (TS20, RNA in situ) PMID:20436479; (TS24, RNA in situ) PMID:20436479; 1 more
- Epha3: (TS22, RNA in situ) PMID:20436479; (TS20, RNA in situ) PMID:20436479; 1 more
- Epha5: (TS20, RNA in situ) PMID:20436479; (TS24, RNA in situ) PMID:20436479; 1 more
- Epha8: (TS24, RNA in situ) PMID:20436479; (TS20, RNA in situ) PMID:20436479; 1 more
- Ephb2: (TS20, RNA in situ) PMID:20436479; (TS22, RNA in situ) PMID:20436479; 1 more
- Erbb2: (TS22, RNA in situ) PMID:20436479; (TS20, RNA in situ) PMID:20436479; 1 more
- F2r: (TS24, RNA in situ) PMID:20436479; (TS22, RNA in situ) PMID:20436479; 1 more
- Fam107a: (TS22, RNA in situ) PMID:20436479; (TS24, RNA in situ) PMID:20436479; 1 more
- Fem1b: (TS24, RNA in situ) PMID:20436479; (TS22, RNA in situ) PMID:20436479; 1 more
- Fezf2: (TS24, RNA in situ) PMID:20436479; (TS20, RNA in situ) PMID:20436479; 1 more
- Fgf15: (TS20, RNA in situ) PMID:20436479; (TS22, RNA in situ) PMID:20436479; 1 more
- Fgf8: (TS22, RNA in situ) PMID:16123981
- Fgfr1: (TS22, RNA in situ) PMID:20436479; (TS20, RNA in situ) PMID:20436479; 1 more
- Fgfr2: (TS21, RNA in situ) PMID:22987770
- Foxb1: (TS24, RNA in situ) PMID:20436479; (TS20, RNA in situ) PMID:20436479; 1 more
- Foxd1: (TS24, RNA in situ) PMID:20436479; (TS21, RNA in situ) PMID:7815060; 2 more
- Foxg1: (TS24, RNA in situ) PMID:20436479; (TS22, RNA in situ) PMID:20436479; 1 more
- Foxp2: (TS20, RNA in situ) PMID:21192082
- Fst: (TS24, RNA in situ) PMID:20436479; (TS20, RNA in situ) PMID:20436479; 1 more
- Fut4: (TS17, immunohistochemistry) PMID:15951026; (TS19, immunohistochemistry) PMID:15951026
- Fzd10 (frizzled class receptor 10): (TS24, RNA in situ) PMID:19056517; (TS22, RNA in situ) PMID:19056517
- Fzd3 (frizzled class receptor 3): (TS22, RNA in situ) PMID:20436479; (TS25, RNA in situ) PMID:16487141; 2 more
- G2e3: (TS20, RNA in situ) PMID:20436479; (TS24, RNA in situ) PMID:20436479; 1 more
- Gad1: (TS22, RNA in situ) PMID:20436479; (TS20, RNA in situ) PMID:20436479; 1 more
- Gad2 (glutamic acid decarboxylase 2): (TS22, RNA in situ) PMID:20436479; (TS20, RNA in situ) PMID:20436479; 1 more
- Gdf10: (TS24, RNA in situ) PMID:20436479; (TS22, RNA in situ) PMID:20436479; 1 more
- Gfra1: (TS22, RNA in situ) PMID:20436479; (TS20, RNA in situ) PMID:20436479; 1 more
- Gli3: (TS24, RNA in situ) PMID:20436479; (TS22, RNA in situ) PMID:20436479; 3 more
- Gnao1: (TS22, RNA in situ) PMID:20436479; (TS20, RNA in situ) PMID:20436479; 1 more
- Gpm6b: (TS24, RNA in situ) PMID:20436479; (TS22, RNA in situ) PMID:20436479; 1 more
- Gpr50: (TS22, RNA in situ) PMID:20436479; (TS24, RNA in situ) PMID:20436479; 1 more
- Grm1: (TS20, RNA in situ) PMID:21192082
- Gsc: (TS22, RNA in situ) PMID:20436479; (TS20, RNA in situ) PMID:20436479; 1 more
- Gsx2: (TS24, RNA in situ) PMID:20436479; (TS22, RNA in situ) PMID:20436479; 1 more
- H2ac25: (TS24, RNA in situ) PMID:20436479; (TS22, RNA in situ) PMID:20436479; 1 more
- Helt (helt bHLH transcription factor): (TS19, immunohistochemistry) PMID:15071116; (TS20, immunohistochemistry) PMID:15071116
- Hes5: (TS22, RNA in situ) PMID:20436479; (TS24, RNA in situ) PMID:20436479; 1 more
- Hey1: (TS23, RNA in situ) PMID:10403790
- Hmgb2: (TS20, RNA in situ) PMID:20436479; (TS24, RNA in situ) PMID:20436479; 1 more
- Hspg2: (TS24, immunohistochemistry) PMID:8951060
- Id4: (TS20, RNA in situ) PMID:20436479; (TS24, RNA in situ) PMID:20436479; 1 more
- Igdcc3: (TS24, RNA in situ) PMID:20436479; (TS22, RNA in situ) PMID:20436479; 1 more
- Igf2: (TS22, RNA in situ) PMID:20436479; (TS24, RNA in situ) PMID:20436479; 1 more
- Igf2bp1: (TS24, RNA in situ) PMID:20436479; (TS20, RNA in situ) PMID:20436479; 1 more
- Igfbp2: (TS20, RNA in situ) PMID:20436479; (TS24, RNA in situ) PMID:20436479; 1 more
- Igfbp5: (TS22, RNA in situ) PMID:20436479; (TS20, RNA in situ) PMID:20436479; 1 more
- Igsf1: (TS22, RNA in situ) PMID:20436479; (TS20, RNA in situ) PMID:20436479; 1 more
- Igsf8: (TS19, RNA in situ) PMID:12595239
- Il11ra2: (TS26, RNA in situ) PMID:7813775
- Il1rap: (TS22, RNA in situ) PMID:20436479; (TS24, RNA in situ) PMID:20436479; 1 more
- Insm1 (insulinoma-associated 1): (TS20, RNA in situ) PMID:20436479; (TS22, RNA in situ) PMID:20436479; 1 more
- Ints5: (TS24, RNA in situ) PMID:20436479; (TS22, RNA in situ) PMID:20436479
- Irs4: (TS20, RNA in situ) PMID:20436479
- Irx5: (TS20, RNA in situ) PMID:20436479; (TS22, RNA in situ) PMID:20436479; 1 more
- Isl1: (TS20, RNA in situ) PMID:20436479; (TS24, RNA in situ) PMID:20436479; 1 more
- Islr2: (TS22, RNA in situ) PMID:20436479; (TS24, RNA in situ) PMID:20436479; 1 more
- Kcna2: (TS20, RNA in situ) PMID:20436479; (TS22, RNA in situ) PMID:20436479; 1 more
- Lbhd2: (TS22, RNA in situ) PMID:20436479; (TS24, RNA in situ) PMID:20436479; 1 more
- Lcor: (TS24, RNA in situ) PMID:20436479; (TS20, RNA in situ) PMID:20436479; 1 more
- Lef1: (TS20, RNA in situ) PMID:20436479; (TS24, RNA in situ) PMID:20436479; 1 more
- Lhx1 (LIM homeobox protein 1): (TS24, RNA in situ) PMID:20436479; (TS22, RNA in situ) PMID:20436479; 1 more
- Lhx1os: (TS22, RNA in situ) PMID:20436479; (TS20, RNA in situ) PMID:20436479; 1 more
- Lhx2: (TS22, RNA in situ) PMID:20436479; (TS24, RNA in situ) PMID:20436479; 1 more
- Lhx5: (TS22, RNA in situ) PMID:20436479; (TS20, RNA in situ) PMID:20436479; 2 more
- Lhx6: (TS24, RNA in situ) PMID:20436479; (TS20, RNA in situ) PMID:20436479; 1 more
- Lhx8: (TS24, RNA in situ) PMID:20436479; (TS22, RNA in situ) PMID:20436479; 1 more
- Lhx9: (TS24, RNA in situ) PMID:20436479; (TS20, RNA in situ) PMID:20436479; 1 more
- Lmo3: (TS22, RNA in situ) PMID:20436479; (TS20, RNA in situ) PMID:20436479; 1 more
- Lsamp: (TS22, RNA in situ) PMID:20436479; (TS24, RNA in situ) PMID:20436479; 1 more
- Ltbp1: (TS24, RNA in situ) PMID:20436479; (TS20, RNA in situ) PMID:20436479; 1 more
- Ltbp3: (TS24, RNA in situ) PMID:20436479; (TS22, RNA in situ) PMID:20436479; 2 more
- Mageh1: (TS20, RNA in situ) PMID:20436479; (TS22, RNA in situ) PMID:20436479; 1 more
- Magel2: (TS22, RNA in situ) PMID:20436479; (TS20, RNA in situ) PMID:20436479; 1 more
- Mfng: (TS22, RNA in situ) PMID:20436479; (TS20, RNA in situ) PMID:20436479; 1 more
- Mir124-2hg: (TS20, RNA in situ) PMID:20436479; (TS22, RNA in situ) PMID:20436479; 1 more
- Mir9-2hg: (TS24, RNA in situ) PMID:20436479; (TS20, RNA in situ) PMID:20436479; 1 more
- Mki67: (TS23, immunohistochemistry) PMID:28766996
- Msx1: (TS24, RNA in situ) PMID:20436479; (TS22, RNA in situ) PMID:20436479; 1 more
- Msx2 (msh homeobox 2): (TS20, RNA in situ) PMID:20436479; (TS24, RNA in situ) PMID:20436479; 1 more
- Nap1l1: (TS24, RNA in situ) PMID:20436479; (TS20, RNA in situ) PMID:20436479; 1 more
- Nap1l5: (TS24, RNA in situ) PMID:20436479; (TS20, RNA in situ) PMID:20436479; 1 more
- Ncan: (TS24, RNA in situ) PMID:20436479; (TS20, RNA in situ) PMID:20436479; 1 more
- Ncoa1: (TS24, RNA in situ) PMID:20436479; (TS20, RNA in situ) PMID:20436479; 1 more
- Nectin3: (TS24, RNA in situ) PMID:20436479; (TS22, RNA in situ) PMID:20436479; 1 more
- Nefl: (TS20, RNA in situ) PMID:20436479; (TS24, RNA in situ) PMID:20436479; 1 more
- Nes: (TS20, immunohistochemistry) PMID:15704002; (TS24, immunohistochemistry) PMID:15704002; 2 more
- Neurog1: (TS22, RNA in situ) PMID:20436479; (TS20, RNA in situ) PMID:9000438; 2 more
- Neurog2: (TS17, RNA in situ) PMID:11306624; (TS20, RNA in situ) PMID:9000438
- Nexmif: (TS22, RNA in situ) PMID:20436479; (TS24, RNA in situ) PMID:20436479; 1 more
- Nhlh2: (TS24, RNA in situ) PMID:20436479; (TS20, RNA in situ) PMID:20436479; 1 more
- Nkx2-1: (TS22, RNA in situ) PMID:20436479; (TS24, RNA in situ) PMID:20436479; 1 more
- Nkx2-2: (TS20, RNA in situ) PMID:20436479; (TS22, RNA in situ) PMID:20436479; 2 more
- Nkx6-1: (TS24, RNA in situ) PMID:20436479; (TS20, RNA in situ) PMID:20436479; 1 more
- Nkx6-2: (TS24, RNA in situ) PMID:20436479; (TS22, RNA in situ) PMID:20436479; 1 more
- Nol3: (TS20, RNA in situ) PMID:20436479; (TS24, RNA in situ) PMID:20436479; 1 more
- Nos1 (nitric oxide synthase 1, neuronal): (TS22, RNA in situ) PMID:20436479; (TS24, RNA in situ) PMID:20436479; 1 more
- Nova1: (TS22, RNA in situ) PMID:20436479; (TS20, RNA in situ) PMID:20436479; 1 more
- Nr1d1: (TS20, RNA in situ) PMID:20436479; (TS22, RNA in situ) PMID:20436479; 1 more
- Nrbp2: (TS27, RNA in situ) PMID:18619852
- Nrg1: (TS22, RNA in situ) PMID:20436479; (TS20, RNA in situ) PMID:20436479; 1 more
- Nrip2: (TS20, RNA in situ) PMID:20436479; (TS24, RNA in situ) PMID:20436479; 1 more
- Ntng2: (TS24, RNA in situ) PMID:20436479; (TS22, RNA in situ) PMID:20436479; 1 more
- Ntrk1: (TS22, RNA in situ) PMID:20436479; (TS20, RNA in situ) PMID:20436479; 1 more
- Ntrk3: (TS24, RNA in situ) PMID:20436479; (TS20, RNA in situ) PMID:20436479; 1 more
- Nwd1 (NACHT and WD repeat domain containing 1): (TS21, immunohistochemistry) PMID:30004576
- Oprl1 (opioid receptor-like 1): (TS24, RNA in situ) PMID:20436479; (TS22, RNA in situ) PMID:20436479; 1 more
- Otp: (TS22, RNA in situ) PMID:20436479; (TS24, RNA in situ) PMID:20436479
- Otx2: (TS20, RNA in situ) PMID:20436479; (TS24, RNA in situ) PMID:20436479; 1 more
- Pak3: (TS24, RNA in situ) PMID:20436479; (TS22, RNA in situ) PMID:20436479; 1 more
- Parm1: (TS24, RNA in situ) PMID:20436479; (TS20, RNA in situ) PMID:20436479; 1 more
- Pax6: (TS20, RNA in situ) PMID:9232602; (TS18, immunohistochemistry) PMID:28879493; 1 more
- Pbx1: (TS22, RNA in situ) PMID:20436479; (TS24, RNA in situ) PMID:20436479; 1 more
- Per1: (TS24, RNA in situ) PMID:20436479; (TS20, RNA in situ) PMID:20436479; 1 more
- Pitx2: (TS20, RNA in situ) PMID:20436479; (TS24, RNA in situ) PMID:20436479; 1 more
- Plagl1: (TS20, RNA in situ) PMID:20436479; (TS22, RNA in situ) PMID:20436479; 1 more
- Plxna3: (TS22, RNA in situ) PMID:20436479; (TS20, RNA in situ) PMID:20436479; 1 more
- Pomc: (TS22, RNA in situ) PMID:20436479; (TS24, RNA in situ) PMID:20436479; 1 more
- Pou2f2: (TS20, RNA in situ) PMID:20436479; (TS22, RNA in situ) PMID:20436479; 1 more
- Prickle1: (TS25, RNA in situ) PMID:16487141
- Prickle2: (TS25, RNA in situ) PMID:16487141
- Prox1: (TS24, RNA in situ) PMID:20436479; (TS22, RNA in situ) PMID:20436479; 1 more
- Ptpru: (TS22, RNA in situ) PMID:20436479; (TS24, RNA in situ) PMID:20436479; 1 more
- Rasgrf1: (TS22, RNA in situ) PMID:20436479; (TS24, RNA in situ) PMID:20436479; 1 more
- Rax: (TS20, RNA in situ) PMID:20436479; (TS22, RNA in situ) PMID:20436479; 1 more
- Rbpms2: (TS24, RNA in situ) PMID:20436479; (TS20, RNA in situ) PMID:20436479; 1 more
- Rdh10: (TS26, RNA in situ) PMID:18399539; (TS20, RNA in situ) PMID:18399539
- Rdh11: (TS22, RNA in situ) PMID:20436479; (TS24, RNA in situ) PMID:20436479; 1 more
- Rmst: (TS22, RNA in situ) PMID:20436479; (TS20, RNA in situ) PMID:20436479; 1 more
- Rnf152: (TS24, RNA in situ) PMID:20436479; (TS22, RNA in situ) PMID:20436479; 1 more
- Robo1: (TS20, RNA in situ) PMID:20436479; (TS22, RNA in situ) PMID:20436479; 1 more
- Robo3: (TS22, RNA in situ) PMID:20436479; (TS24, RNA in situ) PMID:20436479; 1 more
- Rora: (TS20, RNA in situ) PMID:20436479; (TS22, RNA in situ) PMID:20436479; 1 more
- Rorb: (TS24, RNA in situ) PMID:20436479; (TS22, RNA in situ) PMID:20436479; 1 more
- Rufy3: (TS22, RNA in situ) PMID:20436479; (TS24, RNA in situ) PMID:20436479; 1 more
- Sall1: (TS20, RNA in situ) PMID:11404093
- Sema4f: (TS24, RNA in situ) PMID:20436479; (TS20, RNA in situ) PMID:20436479; 1 more
- Sema5a (sema domain, seven thrombospondin repeats (type 1 and type 1-like), transmembrane domain (TM) and short cytoplasmic domain, (semaphorin) 5A): (TS24, RNA in situ) PMID:20436479; (TS22, RNA in situ) PMID:20436479
- Sema6a: (TS24, RNA in situ) PMID:20436479; (TS22, RNA in situ) PMID:20436479; 1 more
- Sema6d: (TS22, RNA in situ) PMID:20436479; (TS20, RNA in situ) PMID:20436479; 1 more
- Sez6 (seizure related gene 6): (TS20, RNA in situ) PMID:20436479; (TS24, RNA in situ) PMID:20436479; 1 more
- Sfrp2: (TS22, RNA in situ) PMID:20436479; (TS24, RNA in situ) PMID:20436479; 1 more
- Shcbp1 (Shc SH2-domain binding protein 1): (TS22, RNA in situ) PMID:20436479; (TS20, RNA in situ) PMID:20436479; 1 more
- Shh: (TS19, RNA in situ) PMID:9886035
- Shox2: (TS20, RNA in situ) PMID:21192082
- Sim1: (TS20, RNA in situ) PMID:20436479; (TS20, RNA in situ) PMID:8812055; 3 more
- Sim2 (single-minded family bHLH transcription factor 2): (TS21, RNA in situ) PMID:8661115; (TS17, RNA in situ) PMID:8812055; 1 more
- Sipa1l1: (TS24, RNA in situ) PMID:20436479; (TS20, RNA in situ) PMID:20436479; 1 more
- Slc17a6: (TS20, RNA in situ) PMID:20436479; (TS22, RNA in situ) PMID:20436479
- Slit2: (TS20, RNA in situ) PMID:20436479; (TS20, RNA in situ) PMID:18617019; 5 more
- Smn1: (TS20, immunohistochemistry) PMID:19642194; (TS20, RNA in situ) PMID:19642194
- Snhg11: (TS20, RNA in situ) PMID:20436479; (TS24, RNA in situ) PMID:20436479; 1 more
- Sox11: (TS22, RNA in situ) PMID:20436479; (TS20, RNA in situ) PMID:20436479; 1 more
- Sox14: (TS20, RNA in situ) PMID:20436479; (TS22, RNA in situ) PMID:20436479; 1 more
- Sox4: (TS22, RNA in situ) PMID:20436479; (TS24, RNA in situ) PMID:20436479
- Spata13: (TS22, RNA in situ) PMID:20436479; (TS24, RNA in situ) PMID:20436479
- Spc25 (SPC25, NDC80 kinetochore complex component, homolog (S. cerevisiae)): (TS22, RNA in situ) PMID:20436479; (TS20, RNA in situ) PMID:20436479; 1 more
- Spire2: (TS19, RNA in situ) PMID:20723621
- Spry2: (TS24, RNA in situ) PMID:20436479; (TS22, RNA in situ) PMID:20436479
- Srf (serum response factor): (TS20, RNA in situ) PMID:20436479; (TS22, RNA in situ) PMID:20436479; 1 more
- Ssbp2: (TS20, RNA in situ) PMID:20436479; (TS22, RNA in situ) PMID:20436479; 1 more
- Tbx19: (TS24, RNA in situ) PMID:20436479; (TS22, RNA in situ) PMID:20436479; 1 more
- Tbx2: (TS24, RNA in situ) PMID:20436479; (TS22, RNA in situ) PMID:20436479
- Tcf19 (transcription factor 19): (TS24, RNA in situ) PMID:20436479; (TS20, RNA in situ) PMID:20436479; 1 more
- Tenm2: (TS24, RNA in situ) PMID:20436479; (TS20, RNA in situ) PMID:20436479; 1 more
- Tgfbr1: (TS20, RNA in situ) PMID:20436479; (TS22, RNA in situ) PMID:20436479; 1 more
- Thbs1: (TS24, RNA in situ) PMID:20436479; (TS20, RNA in situ) PMID:20436479; 1 more
- Thrsp: (TS20, RNA in situ) PMID:20436479; (TS22, RNA in situ) PMID:20436479
- Thsd4: (TS22, RNA in situ) PMID:20436479; (TS24, RNA in situ) PMID:20436479; 1 more
- Tmcc3: (TS24, RNA in situ) PMID:20436479; (TS20, RNA in situ) PMID:20436479; 1 more
- Tmem151a: (TS24, RNA in situ) PMID:20436479; (TS20, RNA in situ) PMID:20436479; 1 more
- Tnk2: (TS24, RNA in situ) PMID:16750431
- Trim9: (TS23, RNA in situ) PMID:11960705
- Trip6: (TS24, RNA in situ) PMID:20436479; (TS22, RNA in situ) PMID:20436479; 1 more
- Trp53inp1: (TS22, RNA in situ) PMID:20436479; (TS24, RNA in situ) PMID:20436479; 1 more
- Tsc22d1: (TS24, RNA in situ) PMID:20436479; (TS20, RNA in situ) PMID:20436479; 1 more
- Tsr3: (TS24, RNA in situ) PMID:20436479; (TS22, RNA in situ) PMID:20436479; 1 more
- Usp8 (ubiquitin specific peptidase 8): (TS17, immunohistochemistry) PMID:20633544
- Vangl1: (TS25, RNA in situ) PMID:16487141
- Vangl2: (TS25, RNA in situ) PMID:16487141
- Vax1: (TS24, RNA in situ) PMID:20436479; (TS20, RNA in situ) PMID:20436479; 1 more
- Vegfa: (TS25, RNA in situ) PMID:1592003
- Vim: (TS24, RNA in situ) PMID:20436479; (TS20, RNA in situ) PMID:20436479; 1 more
- Wif1 (Wnt inhibitory factor 1): (TS22, RNA in situ) PMID:20436479; (TS20, RNA in situ) PMID:20436479; 1 more
- Wnt3a: (TS22, RNA in situ) PMID:20436479; (TS24, RNA in situ) PMID:20436479; 1 more
- Wnt7a: (TS24, RNA in situ) PMID:20436479; (TS20, RNA in situ) PMID:20436479; 1 more
- Wnt7b: (TS24, RNA in situ) PMID:20436479; (TS20, RNA in situ) PMID:20436479; 1 more
- Wnt8b: (TS20, RNA in situ) PMID:23307637
- Wnt9a: (TS24, RNA in situ) PMID:20436479; (TS22, RNA in situ) PMID:20436479; 1 more
- Yap1: (TS18, immunohistochemistry) PMID:28879493
- Ypel2: (TS22, RNA in situ) PMID:20436479; (TS20, RNA in situ) PMID:20436479; 1 more
- Ypel4: (TS20, RNA in situ) PMID:20436479; (TS22, RNA in situ) PMID:20436479; 1 more
- Zbtb18: (TS20, RNA in situ) PMID:17447250
- Zeb1: (TS22, immunohistochemistry) PMID:14643678
- Zfp24: (TS21, RNA in situ) PMID:18096443; (TS20, RNA in situ) PMID:19544452; 1 more
- Zfp445: (TS20, RNA in situ) PMID:20436479; (TS24, RNA in situ) PMID:20436479; 1 more
- Zfp462: (TS24, RNA in situ) PMID:20436479; (TS22, RNA in situ) PMID:20436479; 1 more
- Zfta: (TS22, RNA in situ) PMID:20436479; (TS24, RNA in situ) PMID:20436479; 1 more
- Zic2: (TS24, RNA in situ) PMID:20436479; (TS22, RNA in situ) PMID:20436479; 1 more
- Zic3: (TS24, RNA in situ) PMID:20436479; (TS22, RNA in situ) PMID:20436479; 1 more
- Zswim6: (TS20, RNA in situ) PMID:20436479; (TS22, RNA in situ) PMID:20436479

Structure: diencephalon ventricular layer
Identifier: EMAPA:32710
Parent terms: is a forebrain ventricular layer; part of diencephalon
Child terms with annotated genes: diencephalon lateral wall ventricular layer (700); epithalamus ventricular layer (5); hypothalamus ventricular layer (465); thalamus ventricular layer (229)
